BCL2L11
Homo sapiens, Harmonizome dataset MSigDB Cancer Gene Co-expression Modules

BCL2-like 11 (apoptosis facilitator). The protein encoded by this gene belongs to the BCL-2 protein family. BCL-2 family members form hetero- or homodimers and act as anti- or pro-apoptotic regulators that are involved in a wide variety of cellular activities. The protein encoded by this gene contains a Bcl-2 homology domain 3 (BH3). It has been shown to interact with other members of the BCL-2 protein family and to act as an apoptotic activator. The expression of this gene can be induced by nerve growth factor (NGF), as well as by the forkhead transcription factor FKHR-L1, which suggests a role of this gene in neuronal and lymphocyte apoptosis. Transgenic studies of the mouse counterpart suggested that this gene functions as an essential initiator of apoptosis in thymocyte-negative selection. Several alternatively spliced transcript variants of this gene have been identified. [provided by RefSeq, Jun 2013] (NCBI Entrez Gene Database, 10018)

Link: http://www.broadinstitute.org/gsea/msigdb/cards/MORF_BCL2L11
Set type: co-expressed gene
Association: gene-gene associations by co-expression of genes across collections of microarray samples
Measurement: gene expression by microarray or RNA-seq

Genes (187):
ABCB10, ABCC8, ABO, ADAM20, ADAMTSL3, AMMECR1, AMOT, AOC4P, AQP7, ARL3, ATF2, ATP2B2, ATP4B, ATP6V0A2, ATP8B1, ATXN3, BCL2L11, BMP10, BRCA1, BRINP3, C1orf216, CADM4, CALN1, CAMK4, CCL16,
CCR3, CD8A, CDC73, CEP162, CFH, COL19A1, COL8A1, COLGALT2, COX6A2, CPB2, CRHR1, CTRL, CXCL5, CYP11A1, CYP2E1, DBT, DGCR5, DKFZP434C153, DMD, DNAJC16, DRC3, EDIL3, ELAVL2, EPHB2, ERCC4,
EXOC4, F2RL3, FAM153B, FAS, FBXL4, FGF18, FNTB, FOSL1, FSHR, FZD5, GCM1, GJB5, GLE1, GLRA3, GNG4, GNPAT, GPLD1, GPR171, GPR18, GPR19, GUCY2C, GUCY2F, H3C6, HCRTR2, HNF1A,
HOXD4, HTR1E, IFNA14, IGKV7-3, IL11RA, IL16, IL7, IPO9, IVL, KCNA5, KLRC4, KNG1, KRR1, KRT2, KRT33A, KRT34, LECT2, LGI1, LORICRIN, LTBP4, MAGEA9, MAP2, MASP2, MC5R, MDM2,
MLLT10, MON2, MSL3, MYH2, NFAT5, NOS2, NPFF, NR1I2, NR3C2, NRTN, NRXN1, NTNG2, NXPE3, OCM, OR2B6, P2RY10, PART1, PAX7, PAX9, PAXIP1, PCDHB17P, PCM1, PDE10A, PDE4D, PDE6A,
PGM3, PHF10, PHLDB1, PHOX2B, PLA2R1, PLPPR4, POLR1HASP, POLR2K, POU6F1, POU6F2, PSG1, PTPRB, PVR, R3HCC1L, RAD51D, RB1CC1, RNF24, RORB, RPS6KA5, RREB1, RUNX2, RXRG, RYR3, S100A5, SCN7A,
SERPINA4, SIM2, SIRPB1, SIX6, SLC15A1, SLC17A3, SLC22A6, SLC4A3, SLC4A8, SLC6A2, SOAT2, SPA17, SPAG11B, SPATA2, SRPK3, STAC, SULT4A1, SUPT3H, SYT5, TANC2, TBX19, TBXT, TENM4, TFDP2, TMEM26,
TRIM24, TSSK2, TTTY1, USP46, ZBTB14, ZNF134, ZNF157, ZNF200, ZNF266, ZNF821, ZP2, ZSCAN26
